Gene list: PMC9377669-tx1c00392 Si 002.xlsx-Entinostat-ZNF503 ZNF503
Species: Homo sapiens
Database: Enrichr library Rummagene transcription factors
Study: PMC9377669
Set type: gene sets mined from supplementary tables of open-access papers
Resource: https://rummagene.com/

Genes (641):
KLF11 ZNF729 ST8SIA1 HOXA1 FZD1 ARHGAP24 STON2 RIT2 RBMS3 H1-2 PRNP GADD45G SLC16A7 EGFL6 CDH11 NUCKS1 LIFR CHST15 THBS2 NPL ST6GAL2 B3GALNT1 ANKLE1 PNMA2 EEA1
AKAP9 AKR1C2 FGF4 TNF LEFTY1 APOBEC3H FBXL13 ETV4 MEIS2 WNT5B TMEFF2 NAA30 SERPINE2 SPRY4 MAP2 SKIDA1 TRMT10A MYRFL SFRP1 MIXL1 CCL26 WIF1 CXCR2 TENM2 FBLL1
RHOU GEN1 PLCL2 ARHGAP5 NAALAD2 RERG SLIT2 HTR7 FGF19 ZNF703 ZNF99 ETS1 NEDD9 KIF14 FAR1 PROX1 DDX6 DNER SATB2 SFN ALG10 VGLL3 ZNF711 TSHZ1 CDA
LIN7A WNT5A BDP1 JCAD LHFPL6 TMF1 CRYBG1 SOX9 SLC1A4 DAZ1 NANOG PUS7L UBE2D3 HHEX PMCHL1 TNMD SLC16A3 STYX ANXA3 DUSP4 CNTN1 CLMP ETS2 STOX1 MAP7D2
VWA5B1 MDM2 HRK MRPS15 KIF26B REL TMEM150C RESF1 SERPINB9 RABGAP1L TWIST1 HEATR3 CDK6 FGFBP3 RGS16 PANK2 LY6G6D LRRC3B TBC1D32 MSX2 HAS3 NANOGP1 TNFAIP6 APELA ZNF716
XK PLXNC1 DSEL NASP ABCG1 SLC38A4 ZFR RAC1 RGMB TEX15 APOBEC3D DSC2 MAMDC2 RAB39B CCT4 HUNK KNL1 HAS2 DUSP5 IGFBPL1 RIN2 IFRD1 NRXN1 MECOM WDR76
PHACTR2 TTC29 GDF15 NIBAN1 IQCH DIO2 KMT2A HOXD1 RET ETV5 ARRB1 HERPUD1 SMARCA2 TAC1 AKR1C3 AFF3 RSF1 ACKR3 BNC2 APCDD1 LYPD1 DLX6 PPP1R3B AKR1C1 KIF21A
SMIM10L2A VLDLR PTCHD1 VPS13A UTRN ACTG2 FGF18 BMP2 DHRS2 GPR83 MNDA LRATD1 RBM41 OSBPL8 AGTPBP1 FZD3 IRX1 API5 DDIT3 ACSL1 COLEC12 MBNL3 PHLDA2 LMO2 CEBPB
KIF1A RBM24 HEATR1 CCDC92 AREG EDNRB PATJ CDK1 ADGRV1 TNFSF9 DAZL WDHD1 WLS RPS11 NFE2L3 PDLIM3 ANXA1 TBX3 NTRK2 HOXA5 GAS1 DAZ2 UNC93A LAMP3 GPM6A
WNT8A ZBTB10 IL15 PRSS35 OTX2 B3GALT5 MANEA MOBP SELENOP PRELID2 DST TMTC3 ANKRD37 HOXB1 ELMOD1 TBXT PCDH8 TAGLN KDR B3GNT7 PGK1 PMCH DDIT4 GAL FAM162A
ALDH1L2 NEK3 DESI2 FOXP2 SMC6 RHOB NODAL TCAF1 ZNF90 CEP290 FGD4 CALCR MYO5B BCL6 PRKAA2 SOCS1 PTGR3 METTL9 PCSK9 PRDM5 TRDMT1 KLHL14 PRTG MMP16 RARB
GSAP DIS3 CH25H RBM20 RPL37AP8 SMG1 VSNL1 CHML VEGFA FAM167A SLC7A11 JDP2 PCDH10 ZMYM2 ADGRG6 WDR72 EPAS1 FILIP1L TAFA4 ZNF107 EIF5B TLE4 CXCL6 DUSP9 TNFRSF19
TMEM170B IL17RD ZNF728 ENC1 PNISR HOXA3 GULP1 ARID5B ZNF638 SLC25A13 RSPO3 INHBE RUNDC3B RORB SCNN1G CYP26A1 FUT9 DPP10 CDX1 FAT3 ZFPM2 HTR1D SAMD4A PCSK1 SCD
GREB1L SLITRK4 KRT19 DUSP6 AFF4 CCDC88A HMGCS1 MORF4L2 MYCT1 SMIM10L2B SEMA6A DAZ4 LRAT FAM76B EOMES TFAP2A PREX2 DNAJC15 PRICKLE1 GABRB2 S1PR3 HOXB3 H1-4 RAB3IP LEFTY2
NRXN3 PLAT CLCN5 G0S2 ATRX DAZ3 FSD1L ZNF91 DTNA SLC30A1 LIX1 ABCA1 CCDC186 KCTD16 LTN1 ZNF117 FGF2 TRIB3 ATP1B3 CACNA2D1 DKK4 COL6A1 MED18 PITX2 DMRT1
CENPE PDZRN3 MKX ABHD12B ST8SIA4 GNAL ZNF385C TTC3 NKTR LZTS1 SSTR1 NCKAP1 PRRX1 ABAT ATP6V0E1 NSL1 MARS1 SREK1 BOD1L1 RASSF4 ZIC1 ESCO1 MT1X SYT1 FBXO22
THBS1 POLR3G ID4 JMJD1C DKK1 DYNC1I1 HPGD NRIP1 LEF1 ADAMTS18 FOSL1 SLC12A1 EED SYNE2 DHRS3 SEMA3C JAKMIP2 UNC5A TPR EEF1D SHISA3 DNAJC21 MFAP3L TM6SF1 FLT1
CFAP97 CXCL14 ZFP64 MINDY2 NFE2 MAFB HOXB8 ATP6V0A4 ZEB2 PHLDB2 PPFIBP1 VMA21 BOLA2B NRK TNFRSF11B TRIM2 STMN2 PRDM1 SECISBP2L FOXA2 RASSF8 RSRP1 HOXB2 PAPLN EGR1
FAM13C APOBEC3G PMCHL2 DLX5 CTH CLGN AURKA IGFBP7 CBX4 P2RY1 DACH1 ZNF770 NANOGP8 ALG5 MAFF SULF2 IKZF2 SFRP2 EML1 SPP1 FILIP1 EDAR CHAC1 ANKRD12 PARL
HEY1 PAX3 SKAP2 OGFRL1 TAFA2 PHLDA1 RPAIN PYHIN1 NLGN1 RBAK FGF8 CUZD1 CTCFL SMIM10 FSTL5 GOLGA4 CHD9 NKX1-2 DDX17 ZNF208 H1-3 LAMP5 GATA4 TIMP3 STC1
INSM1 GDF3 LMO3 TRH AKR1C4 STC2 SHISA2 MATN3 SOX2 HINT3 MPPED2 APOBEC3F CFAP95 CCDC18 LRCH2 SP5 SUPT16H VDAC3 GABRA5 ZNF595 WDR17 BOLA2 JUN ID1 SOX3
KLF4 PGAP1 ATF5 TSC22D3 CXCL5 PRRC2C RUFY2 ARX ZCCHC7 TTC39B CALCA GLB1L3 FOS L1TD1 FGF21 PLAGL1 NIPBL PRR14L PRKCB YBX3 SMCHD1 TET2 FST MEGF10 FEZ1
ME1 PNN ESYT2 PCK2 TMEM268 KCNT2 RPL14 MACC1 SH2B3 CYP1B1 ACTA1 BRCA2 CSRNP3 ZNF726 ASPM EIF4G3 ARHGAP29 ZDHHC21 ZNF732 CDX2 SLITRK5 CHD2 ZNF708 PCDH18 ZNF490
AFDN DLGAP1 PIK3C2A SFPQ CNTNAP2 MT2A RTKN2 G3BP1 TAP2 APOBEC3B AP1AR ALG10B GBX2 LCK TMEM33 PLEKHA2 FBXL14 FZD10 RPL37A LRRC2 PAQR9 RORA SPRY2 HNRNPU ETV1
CALB1 SKIC3 ARMH4 CBL CENPF ZDBF2 LPAR6 CD44 MZT1 NCAM1 PAWR THRB NHLH2 CTHRC1 ACTC1 OPRK1 ZNF718 SLC39A8 ERI1 PCDH7 CLDN11 LIMCH1 UBE2QL1 GABBR2 SLC1A2
LPAR4 MSX1 PSMA5 MEIOC NEFH DMXL1 VWDE MICU3 CCN2 FANCB CXCR4 NR5A2 DLG1 BCLAF1 GAD1 VIL1
